# PMC7300082-41598 2020 66556 MOESM11 ESM.xlsx-Supplementary Table 10-EGR1 EGR1

Organism: Homo sapiens
Source: Enrichr library Rummagene transcription factors
Set type: gene sets mined from supplementary tables of open-access papers
Resource: https://rummagene.com/

Genes (51):
- A2M (alpha-2-macroglobulin)
- ALDH1A1 (aldehyde dehydrogenase 1 family member A1)
- ATP8A2 (ATPase phospholipid transporting 8A2)
- CCT6B (chaperonin containing TCP1 subunit 6B)
- CD14 (CD14 molecule)
- CD160 (CD160 molecule)
- CDC25A (cell division cycle 25A)
- CDK1 (cyclin dependent kinase 1)
- CHKA (choline kinase alpha)
- CHPF2 (chondroitin polymerizing factor 2)
- COMT (catechol-O-methyltransferase)
- COX6C (cytochrome c oxidase subunit 6C)
- CYLC2 (cylicin 2)
- DNAJC12 (DnaJ heat shock protein family (Hsp40) member C12)
- EGLN2 (egl-9 family hypoxia inducible factor 2)
- ENO3 (enolase 3)
- ETV1 (ETS variant transcription factor 1)
- F2R (coagulation factor II thrombin receptor)
- FBXW7 (F-box and WD repeat domain containing 7)
- GABARAPL1 (GABA type A receptor associated protein like 1)
- GABARAPL3 (GABA type A receptor associated protein like 3 (pseudogene))
- GML (glycosylphosphatidylinositol anchored molecule like)
- GPR6 (G protein-coupled receptor 6)
- GPRC5C (G protein-coupled receptor class C group 5 member C)
- HMGCL (3-hydroxy-3-methylglutaryl-CoA lyase)
- HSPA5 (heat shock protein family A (Hsp70) member 5)
- IRS1 (insulin receptor substrate 1)
- MAFF (MAF bZIP transcription factor F)
- NAPA (NSF attachment protein alpha)
- NFKBIA (NFKB inhibitor alpha)
- NFYB (nuclear transcription factor Y subunit beta)
- OSM (oncostatin M)
- PEX14 (peroxisomal biogenesis factor 14)
- PEX19 (peroxisomal biogenesis factor 19)
- PGM3 (phosphoglucomutase 3)
- PKLR (pyruvate kinase L/R)
- PLEK (pleckstrin)
- PLK1 (polo like kinase 1)
- POSTN (periostin)
- QDPR (quinoid dihydropteridine reductase)
- RASA1 (RAS p21 protein activator 1)
- SAMD9L (sterile alpha motif domain containing 9 like)
- SLC20A1 (solute carrier family 20 member 1)
- SNAPC5 (small nuclear RNA activating complex polypeptide 5)
- SNRPD1 (small nuclear ribonucleoprotein D1 polypeptide)
- STAT1 (signal transducer and activator of transcription 1)
- STAT2 (signal transducer and activator of transcription 2)
- TP53 (tumor protein p53)
- TRAF2 (TNF receptor associated factor 2)
- TRAK2 (trafficking kinesin protein 2)
- ZNF185 (zinc finger protein 185 with LIM domain)

Study: PMC7300082
